# ZNF599 (zinc finger protein 599)

Organism: Homo sapiens
Source: ChEA3 tissue library, ovary
Content: genes co-expressed with the factor in samples of this tissue

Co-expressed genes (300):
CCDC144A, LL0XNC01-116E7.1, RP11-492I2.1, RP11-162O14.1, RP11-162O14.2, SCN3B, SLC15A1, NDST3, CCDC158, DAQB-331I12.15, PCNX2, HCG27, CTD-2647E9.1, ALPK1, OPRK1, GTF2IP1, IGHV3-42, ZNF428, CACNA1D, ZNF33BP1, RP11-473P24.2, HSP90AA2P, MACO1, SPDYA, KLHL34,
RP11-540B6.2, RP11-526A4.1, RSU1P2, OR1S1, RP11-511I11.2, RP11-169L17.3, OR13I1P, MTCYBP22, AC097721.1, DYNAP, KNTC1, FAM135B, CCDC39, RP13-130D24.1, PDZD9, FRMPD1, ESYT3, POMZP3, CFL1P2, C17orf78, UNC80, RP13-93L13.2, DYNC2LI1, P2RY14, TMEM213,
AC073091.2, OR2D3, RP11-1275J23.3, PRAMEF32P, RP11-114H24.4, RP11-281O15.2, ZFP90, CCDC170, GPR137C, PCDH12, AC107982.4, PRAMEF2, ZNF492, RNF148, INPP5K, MLIP, CCDC66, ZNF585A, RP11-700P18.2, RPS3AP33, HSPD1P6, ZMYND12, CENPIP1, RPL23AP52, CFAP70,
RP11-6L6.2, SPATA1, ZDHHC15, SYT17, RNASE3, PCDHB10, BTK, RP11-510I6.2, SLC5A11, CDNF, SCN7A, HRH4, ZBTB35, PHOX2B, BPIFB9P, RP11-603J24.7, ZNF473, HSPD1P5, REXO1L3P, CTD-2553L13.7, ADAM3B, DCSTAMP, COL25A1, VPS35P1, FAM217A,
CFAP107, CFAP221, RP11-1081M5.3, RP11-11M20.2, PRSS37, ZSCAN22, HAUS6P3, RP11-142C4.5, GPR63, RP11-101E3.5, OR11I1P, OR1J1, TMCC1P1, REXO1L10P, OR6A2, SEPTIN4, C22orf46P, ZNF70, ANP32BP3, HNRNPRP1, SMPX, TRBV7-7, MTCO1P46, RP11-32B5.2, PIWIL2,
HMGB4, SDHCP2, PPM1N, CTC-344H19.6, RP5-1092L12.2, SUMO4, CTC-448F2.6, OR2M7, KCNK9, RP11-93H10.1, NRBF2P5, RBMXL2, ATP5MC2P4, MAGEB6, KIF4B, RP11-48L13.1, TPTE2P6, WIZP1, RP11-375N9.2, RP11-419C19.3, CSNK1A1, ATAD2B, CD46P1, RP11-602M11.4, HSFY1,
CEACAMP4, C16orf90, PAICSP4, VIT, FAM204BP, RP11-477L16.2, NUCLEOLINP2, RP11-77K12.5, HTR1DP1, OR13A1, TFDP2, RPL7P42, SOCS5P4, ADGRF3, SP7, ARL10, RP11-335E14.1, RNASE7, NIM1K, RPS12P28, ZNF708, RP11-344P13.3, MTND4P15, RP11-1110J8.1, NAPB,
TGIF1P1, TRBV25-1, CCNJP1, UBE2L5, RPS2P45, CPNE9, SRRM1P3, VDAC1P4, CTLA4, ZNF792, CTC-260E6.12, TMED10P1, SETBP1, MICD, RP11-325E14.2, OR2A3P, ATF4P1, ATF4P2, GLULP5, ODF2L, RP5-916O11.3, RP4-734P14.4, RP11-161H23.10, RP3-355L5.3, ASS1P10,
KRT18P61, GAPT, SPIB, SIGLEC6, CAAP1, RP11-367E12.4, ZNF99, PSMC1P7, RPL18AP16, PPIL3, FUT5, SGF29, TULP1, RORB, CTD-2026D20.3, RPS3P7, SIGLEC16, GAPDHP52, HPGDS, RP11-615I2.3, ZSCAN30, SPDYE12, RALGPS1, PAX1, RPS2P4,
RPL14P5, CBX3P9, SHMT1P1, SPATA46, AQP4, PCDHB1, RPS12P27, RP11-162A12.3, SYN3, CWH43, MYH3, TMEM169, SLC16A10, CTD-2302E22.1, RP11-178C3.6, FSTL4, AC004076.7, ADAM5, ABC13-47656900H15.1, KLRC4, OR51L1, RP11-428O23.1, NEK5, PIP5K1B, IFNA6,
ZNF417, MS4A10, RIPPLY3, ST13P3, RP11-235P11.1, RP5-1166A24.1, ZNF718, ACVR1C, AC003080.4, ITGA10, HNRNPA1P5, DIRC3, ZKSCAN3, LRTOMT, CTD-2179L22.1, MYO5BP1, ZNF385C, OR51G2, HSD17B7P2, KB-67B5.12, CTD-3105H18.16, VDAC1P2, WHAMM, AP002962.1, RPL21P41,
RUNX1T1, QRSL1P3, HLA-L, SEC14L3, HMGN2P28, ZNF248, RPL7P40, P2RX7, ALDH1L2, SPATA7, TMEM78, WASHC2EP, KRT18P62, TMEM212, FXNP2, AGGF1P2, RP11-159H10.1, LMOD2, RPRD1B, ACSM1, CTD-2311B13.10, ZDHHC4P1, KRT8P1, PHB1P4, ANXA2P2
